Organism: Homo sapiens
Source: Probes & Drugs

Targets (8):
- FBXO3 (F-box protein 3): biochemical pActivity 4.75
- FFP: biochemical pActivity 4.1
- KMT2A (lysine methyltransferase 2A): biochemical pActivity 5.25
- LMNA (lamin A/C): biochemical pActivity 5.45
- MEN1 (menin 1): biochemical pActivity 5.25
- QPCT (glutaminyl-peptide cyclotransferase): biochemical pActivity 5.64
- RORC (RAR related orphan receptor C): biochemical pActivity 4.45
- TBXAS1 (thromboxane A synthase 1): inhibitor; biochemical pActivity 8.5

Compound: DAZOXIBEN
